Organism: Homo sapiens
Source: miEAA, NPInter mature

microRNAs (2):
hsa-miR-129-5p hsa-miR-382-5p

microRNA set: MEAF6P1
